Factor: mod(mdg4) (Q86B87) (part 1 of 2)
Species: Drosophila melanogaster
Database: GTRD 18.06
Method: at least one ChIP-seq meta-cluster of the factor in the promoter, -1000 to +100 bp from the transcription start site

Bound genes (3373):
14-3-3epsilon, 14-3-3zeta, 5-HT1A, a, Aatf, Abcd3, Abl, Abp1, Acbp1, Acbp3, Ace, acs, Acsl, Acsx2, Act42A, Act5C, Actbeta, Actn, Actn3, ACXD, Acyp, Ada2a, AdamTS-B, Adar, Adck1,
Adf1, Adgf-A, Adgf-A2, Adi1, Adk3, Adsl, Adss, Ae2, Afg3l2, AgmNAT, AGO1, Agpat1, Agpat2, agt, Ahcy, AIMP1, Ak3, Ak6, AkhR, Akr1B, Akt, alc, Ald1, Aldh, Aldh-III,
Aldh7A1, Alg1, Alg2, Alh, ALiX, Alms1a, Alp12, Alp6, alph, alpha-Est10, alpha-Man-Ia, alpha-Man-IIb, alphaKap4, alphaTub84B, alt, amn, AMPdeam, Amph, ana, ana3, Andorra, Ank2, Ankle2, Anp, Ant2,
AnxB11, AnxB9, aop, aos, AOX1, ap, AP-2alpha, Apc, aPKC, Apl, Aplip1, app, Appl, Aprt, Aps, apt, AQP, aralar1, Arc1, Arc2, Arf1, Argk2, ArgRS-m, ari-2, Arl5,
Arms, arr, Art4, Art7, Arts, Asap, Asator, asf1, ash1, ash2, asl, asp, Asph, ASPP, asRNA:ASTR, asRNA:CR42254, asRNA:CR42871, asRNA:CR43243, asRNA:CR43257, asRNA:CR43467, asRNA:CR43629, asRNA:CR43833, asRNA:CR43957, asRNA:CR44019, asRNA:CR44169,
asRNA:CR44367, asRNA:CR44375, asRNA:CR44381, asRNA:CR44390, asRNA:CR44429, asRNA:CR44512, asRNA:CR44724, asRNA:CR44866, asRNA:CR44969, asRNA:CR44982, asRNA:CR44989, asRNA:CR44996, asRNA:CR45121, asRNA:CR45131, asRNA:CR45135, asRNA:CR45141, asRNA:CR45209, asRNA:CR45396, asRNA:CR45481, asRNA:CR45518, asRNA:CR45612, asRNA:CR45620, asRNA:CR45663, asRNA:CR45714, asRNA:CR45778,
asRNA:CR45806, asRNA:CR45891, asRNA:CR45969, asRNA:CR46005, asRNA:CR46055, asRNA:CR46082, asRNA:CR46261, asRNA:CR46263, ast, AstA, AstC, asun, Atat, Ate1, Atet, Atg16, Atg18a, Atg5, Atg6, Atg8a, Atg9, atl, atos, Atox1, ATP8A,
ATP8B, Atpalpha, ATPCL, ATPsynbeta, ATPsynC, ATPsynF, ATPsynG, ATPsyngamma, Atxn7, aus, aux, Axn, axo, B-H1, B-H2, B4, bab2, babo, Bacc, Baldspot, ball, bam, bark, baz, bbc,
bbg, bbx, Bcat, bcd, bchs, bdg, be, BEAF-32, beat-Ia, beat-IIIc, beg, bel, bero, Best1, Best2, Bet1, Bet3, beta4GalT7, betaCOP, betaTub56D, BHD, bi, BI-1, bib, BicD,
Bicra, Bin1, bin3, bip1, bisc, Blos3, blot, blw, bmm, bnl, boi, bol, bon, BORCS5, BORCS6, BORCS7, Brca2, Brd8, brk, brn, bru2, brv3, bs, bsf, Bsg,
BTBD9, btd, Btk, btn, btz, Bub1, BubR1, Buffy, bun, bves, Bx, by, c11.1, c12.1, c12.2, CaBP1, cac, cact, Cad74A, Cad87A, Cad96Ca, Caf1-180, CAHbeta, Calr, Cam,
CanB, CanB2, CAP, Cap-G, caps, capt, capu, CASK, caup, Cbs, cbt, Ccdc114, CCDC53, Ccdc85, CCHa2, CCKLR-17D3, Cda5, Cdc14, Cdc2rk, Cdc42, Cdep, Cdk2, Cdk4, Cdk8, ced-6,
CenG1A, Cftr, CG10011, CG10026, CG10038, CG10098, CG10126, CG10137, CG10171, CG10177, CG10184, CG10185, CG10232, CG10254, CG10283, CG10332, CG10338, CG10344, CG10348, CG10353, CG10366, CG10383, CG10433, CG10444, CG10512,
CG10513, CG10565, CG10600, CG10602, CG10631, CG10646, CG10660, CG10731, CG10738, CG10747, CG10764, CG10853, CG10863, CG10898, CG1090, CG10939, CG10947, CG10959, CG10962, CG11030, CG11044, CG11050, CG11052, CG11076, CG11089,
CG11095, CG11099, CG11109, CG11149, CG11247, CG11263, CG11333, CG11334, CG11356, CG11362, CG11367, CG11413, CG11426, CG11444, CG11454, CG11456, CG1146, CG11523, CG11537, CG11593, CG11596, CG11608, CG11658, CG11674, CG11686,
CG11714, CG11771, CG11788, CG11790, CG11815, CG11825, CG11828, CG11837, CG11854, CG11885, CG11899, CG11906, CG11961, CG11964, CG11975, CG11983, CG11986, CG12009, CG12054, CG12065, CG12075, CG12084, CG12112, CG12121, CG12123,
CG12128, CG12159, CG12236, CG12237, CG12290, CG1239, CG12391, CG12395, CG12402, CG12520, CG12531, CG12541, CG12576, CG12605, CG12617, CG1271, CG12713, CG12730, CG12768, CG12828, CG12848, CG12849, CG12851, CG12895, CG12896,
CG12920, CG12935, CG12974, CG12986, CG12991, CG13002, CG13005, CG13045, CG13066, CG1307, CG13085, CG13086, CG13096, CG13117, CG13124, CG13170, CG13177, CG13185, CG13192, CG13204, CG13216, CG13248, CG13252, CG13284, CG13293,
CG13312, CG13326, CG13334, CG13339, CG13380, CG13430, CG13445, CG13484, CG13501, CG13531, CG1354, CG13560, CG13575, CG13585, CG1360, CG13605, CG13630, CG13631, CG13654, CG13671, CG13689, CG13692, CG13707, CG13748, CG13771,
CG13775, CG13784, CG13810, CG13893, CG13895, CG13896, CG13907, CG13912, CG13917, CG13928, CG13937, CG13949, CG13970, CG13982, CG13996, CG14050, CG14085, CG14102, CG14135, CG1416, CG14160, CG14196, CG14253, CG14275, CG14309,
CG14322, CG14326, CG14355, CG14400, CG14401, CG14406, CG14408, CG14411, CG14414, CG14450, CG14478, CG14480, CG14483, CG14502, CG14545, CG14561, CG14609, CG14621, CG14629, CG14635, CG14645, CG14646, CG14657, CG14676, CG1468,
CG14693, CG14696, CG14710, CG14757, CG14762, CG14764, CG14795, CG14810, CG14829, CG14852, CG14853, CG1486, CG14877, CG14882, CG14893, CG14903, CG14907, CG1492, CG14947, CG14968, CG14971, CG14982, CG14990, CG14995, CG15024,
CG15025, CG15073, CG15096, CG15120, CG15186, CG15211, CG15237, CG15279, CG15308, CG1532, CG15347, CG15404, CG15414, CG1542, CG1544, CG15443, CG15445, CG15456, CG15465, CG15517, CG15528, CG15536, CG15537, CG15594, CG15601,
CG15629, CG15711, CG15715, CG15739, CG15742, CG15754, CG15771, CG15784, CG15822, CG15824, CG15877, CG15894, CG15930, CG1598, CG1607, CG1628, CG1632, CG1640, CG1648, CG1663, CG16700, CG16711, CG1677, CG16903, CG16972,
CG17002, CG17059, CG17065, CG17107, CG17110, CG17145, CG17202, CG17224, CG17264, CG17327, CG17343, CG17375, CG17544, CG17646, CG17681, CG17734, CG17746, CG17754, CG17760, CG17777, CG17778, CG17786, CG17816, CG17834, CG17841,
CG17855, CG17896, CG18011, CG1812, CG18135, CG18249, CG18259, CG18343, CG18418, CG18428, CG18508, CG18528, CG18596, CG18659, CG18747, CG18766, CG18809, CG1888, CG1907, CG1927, CG1998, CG2003, CG2017, CG2059, CG2082,
CG2124, CG2211, CG2225, CG2246, CG2310, CG2493, CG2691, CG2736, CG2747, CG2790, CG2865, CG2906, CG2909, CG2924, CG2964, CG2993, CG30001, CG30010, CG30015, CG30020, CG30022, CG30026, CG30046, CG30065, CG30076,
CG30083, CG30089, CG3009, CG30091, CG30099, CG30103, CG30122, CG30156, CG30159, CG30271, CG30289, CG30369, CG30377, CG3038, CG30380, CG30389, CG30394, CG3040, CG30414, CG30466, CG30467, CG30484, CG3085, CG31021, CG31038,
CG3104, CG31041, CG31075, CG31098, CG31140, CG31141, CG31145, CG31211, CG31223, CG31224, CG31279, CG31287, CG31368, CG31381, CG31388, CG31493, CG31516, CG31522, CG31523, CG31612, CG31626, CG3163, CG31633, CG31637, CG3168,
CG31688, CG31705, CG31710, CG31729, CG31735, CG31759, CG31798, CG31808, CG31810, CG31821, CG31886, CG31974, CG32017, CG32024, CG32061, CG32071, CG32100, CG32107, CG32115, CG32196, CG32221, CG3223, CG32249, CG32264, CG32301,
CG32313, CG32365, CG32369, CG32407, CG32440, CG32447, CG32473, CG32485, CG32486, CG32500, CG32512, CG32533, CG32547, CG32573, CG32647, CG32679, CG32683, CG32695, CG32700, CG32767, CG3277, CG32772, CG32795, CG32812, CG32813,
CG3294, CG32982, CG3301, CG33080, CG3309, CG33090, CG33093, CG33095, CG33096, CG33099, CG33111, CG33144, CG33155, CG33169, CG33170, CG33228, CG33229, CG33272, CG33281, CG33290, CG33307, CG33346, CG3337, CG33453, CG33465,
CG33474, CG33523, CG3356, CG3358, CG33626, CG33635, CG33639, CG33672, CG33721, CG33770, CG33775, CG3386, CG33932, CG34001, CG34002, CG34005, CG34007, CG34015, CG34033, CG34054, CG34133, CG34140, CG34159, CG34164, CG34210,
CG34244, CG34253, CG34265, CG34279, CG34280, CG34299, CG3430, CG34310, CG34345, CG34347, CG34353, CG34370, CG34408, CG34457, CG34459, CG3520, CG3534, CG3548, CG3556, CG3558, CG3566, CG3603, CG3625, CG3626, CG3638,
CG3662, CG3663, CG3698, CG3703, CG3719, CG3726, CG3735, CG3744, CG3748, CG3777, CG3788, CG3808, CG3842, CG3847, CG3894, CG3902, CG3918, CG3939, CG4022, CG4036, CG4041, CG4042, CG4174, CG42238, CG42258,
CG42260, CG42268, CG42340, CG42353, CG4238, CG42394, CG42458, CG42495, CG42500, CG42507, CG42512, CG42516, CG42534, CG42535, CG42536, CG42542, CG42554, CG42566, CG42613, CG42637, CG42658, CG42663, CG4267, CG42673, CG42674,
CG42680, CG42709, CG42711, CG42714, CG42741, CG42750, CG4278, CG42788, CG4281, CG42810, CG42832, CG42833, CG4291, CG4293, CG43064, CG43066, CG43072, CG43078, CG43083, CG43089, CG43102, CG43107, CG4313, CG43155, CG43163,
CG43210, CG43295, CG43316, CG43324, CG43348, CG43736, CG43737, CG43759, CG43795, CG43844, CG43867, CG43954, CG44194, CG44286, CG4456, CG4459, CG4476, CG44837, CG4496, CG4502, CG45060, CG45080, CG45086, CG45092, CG45100,
CG45218, CG4565, CG4612, CG4622, CG4627, CG46280, CG46281, CG4630, CG46309, CG46311, CG46315, CG46319, CG46320, CG46321, CG4678, CG4714, CG4733, CG4751, CG4806, CG4822, CG4860, CG4887, CG4927, CG4935, CG4949,
CG4957, CG4970, CG4991, CG5001, CG5004, CG5043, CG5065, CG5068, CG5087, CG5112, CG5149, CG5180, CG5214, CG5273, CG5274, CG5281, CG5346, CG5359, CG5382, CG5388, CG5447, CG5455, CG5521, CG5535, CG5541,
CG5569, CG5664, CG5674, CG5715, CG5721, CG5726, CG5767, CG5770, CG5793, CG5823, CG5835, CG5877, CG5886, CG5913, CG5953, CG5973, CG5986, CG5989, CG6006, CG6023, CG6040, CG6051, CG6073, CG6094, CG6106,
CG6126, CG6195, CG6230, CG6271, CG6277, CG6282, CG6287, CG6293, CG6294, CG6299, CG6310, CG6324, CG6329, CG6333, CG6340, CG6345, CG6421, CG6424, CG6426, CG6428, CG6429, CG6465, CG6470, CG6479, CG6495,
CG6497, CG6621, CG6659, CG6664, CG6683, CG6685, CG6693, CG6707, CG6726, CG6761, CG6785, CG6788, CG6845, CG6878, CG6885, CG6891, CG6928, CG6933, CG6959, CG6962, CG6966, CG6983, CG7025, CG7029, CG7049,
CG7101, CG7120, CG7149, CG7156, CG7194, CG7227, CG7289, CG7326, CG7368, CG7408, CG7430, CG7458, CG7460, CG7492, CG7506, CG7509, CG7512, CG7518, CG7523, CG7530, CG7542, CG7546, CG7564, CG7565, CG7582,
CG7627, CG7655, CG7656, CG7692, CG7707, CG7720, CG7728, CG7737, CG7744, CG7745, CG7747, CG7772, CG7785, CG7791, CG7824, CG7878, CG7881, CG7889, CG7900, CG7906, CG7920, CG7974, CG7985, CG7987, CG8031,
CG8034, CG8036, CG8046, CG8087, CG8128, CG8173, CG8176, CG8197, CG8249, CG8272, CG8281, CG8306, CG8366, CG8405, CG8468, CG8500, CG8526, CG8531, CG8547, CG8569, CG8613, CG8620, CG8661, CG8675, CG8765,
CG8785, CG8788, CG8818, CG8839, CG8861, CG8870, CG8915, CG8927, CG8939, CG9003, CG9008, CG9018, CG9030, CG9114, CG9171, CG9175, CG9269, CG9281, CG9304, CG9328, CG9331, CG9344, CG9360, CG9380, CG9399,
CG9406, CG9449, CG9467, CG9485, CG9514, CG9588, CG9609, CG9626, CG9630, CG9643, CG9663, CG9674, CG9705, CG9706, CG9737, CG9776, CG9784, CG9801, CG9896, CG9902, CG9920, CG9921, CG9932, CG9945, CG9951,
CG9986, CG9988, Charon, Chc, Chchd2, Chd64, CheA56a, CheB42c, CheB93a, CheB93b, cher, CHES-1-like, chic, chico, chif, chk, CHKov1, chn, chrb, Chro, Chsy, ci, cib, cic, cindr,
Cip4, Cipc, Cisd2, ckn, Clic, CLIP-190, Cln3, Cln7, Cmpk, cn, cnc, cnn, cno, Cnx99A, comm, comm2, comm3, comt, cona, Coprox, Coq2, cora, CoRest, coro, Cortactin,
corto, COX5A, COX5B, COX6B, COX7AL2, Cp110, cpa, cpb, Cpes, cpo, Cpr, Cpr49Ab, Cpr62Ba, Cpr67Fb, CPT2, CR10102, CR18217, CR31958, CR43142, CR44003, CR45033, CR45315, crb, CrebA, CrebB,
Creld, crm, CRMP, croc, crp, crq, Crtc, CSN3, CSN6, CSN8, Csp, CstF64, csw, ct, CtBP, CTCF, Ctl2, ctp, ctrip, CtsF, CtsL1, cu, cuff, Cul1, Cul3,
cup, cv-2, cv-c, CycB, CycB3, CycT, Cyfip, Cyp1, Cyp301a1, Cyp311a1, Cyp318a1, Cyp4e2, Cyp4g15, Cyp6a16, Cyp6a20, Cyp6a22, Cyp6a9, Cyt-b5, D2hgdh, DAAM, Dab, dachs, Dad, dah, dally,
dan, dap, Dap160, Daxx, dbe, dbo, dbr, dco, Dcps, DCTN2-p50, DCTN3-p24, Dd, Ddr, Debcl, del, Delta, Den1, Df31, Dg, Dgat2, Dgp-1, dgt1, Dhc36C, Dhc64C, dhd,
Dhdds, Dhit, DhpD, Dhpr, dia, Diap1, dib, Dic1, Diedel, Dif, dikar, DIP-alpha, DIP-epsilon, DIP2, Dis3, disco, disco-r, DJ-1alpha, dlg1, Dlg5, Dlic, Dlip3, Dll, dlp, dmGlut,
dmrt93B, dmt, Dmtn, dnc, dnr1, dnt, Doa, dod, Dok, dom, dome, DopEcR, Dora, Dp, Dp1, DPCoAC, Dph4, Dpit47, Dpm1, Dpm3, dpr1, dpr14, dpr18, dpr2, dpr20,
dpr8, DptA, Dr, Drat, dre4, Dref, Drep2, Drgx, Drice, drk, drl, drn, Dronc, drongo, Drp1, Drsl4, Drsl5, Drsl6, Dscam1, Dsp1, dsx, Duba, DUBAI, Duox, dup,
Dus4, dve, Dyb, Dyrk2, Dyro, Dys, E(bx), E(Pc), e(r), E(spl)m3-HLH, E(spl)mbeta-HLH, E(var)3-9, e(y)3, E23, E2f1, E5, Eaf, Eaf6, eag, eas, east, ebd2, ebi, ec, Echs1,
EcR, Ect3, ed, Edem1, Edg84A, edl, EDTP, eEF1alpha1, Efa6, eff, eg, Egfr, Egfrap, egl, Eglp1, Eglp4, egr, Eh, Ehbp1, eIF2Bdelta, eIF2Bepsilon, eIF2beta, eIF3b, eIF3i, eIF4EHP,
eIF4G2, eIF4H1, Eip63E, Eip74EF, Eip75B, Eip78C, elav, elB, Elp6, Elys, emb, emc, EMC2A, EMC2B, EMC8-9, emp, ems, en, enc, EndoB, Eno, Eo, ergic53, Ero1L, ERp60,
ERR, Es2, esn, Esyt2, etaTry, Ets21C, ewg, ex, Exd2, Exn, ey, eyg, f, Faa, fal, Fam92, Fancd2, FANCI, Fancl, Fancm, Fas1, Fas2, Fatp3, fax, FBgn0003888,
FBgn0004364, FBgn0015393, FBgn0025683, FBgn0025687, FBgn0026370, FBgn0028974, FBgn0029082, FBgn0029899, FBgn0030170, FBgn0033465, FBgn0034496, FBgn0035707, FBgn0035987, FBgn0036660, FBgn0037417, FBgn0037636, FBgn0038341, FBgn0039177, FBgn0039959, FBgn0040237, FBgn0082953, FBgn0086047, FBgn0259234, FBgn0259700, FBgn0260388,
FBgn0261014, FBgn0261353, FBgn0261381, FBgn0262511, FBgn0263039, FBgn0263131, FBgn0264751, FBgn0265180, FBgn0265191, FBgn0265434, FBgn0265625, FBgn0267727, FBgn0284250, Fbl6, fbp, Fcp3C, Fem-1, feo, FER, Fer1HCH, Fer2LCH, Fer3, fest, Fhos, Fib,
Fic, Fili, fipi, Fit1, fiz, Fkbp12, Fkbp14, Fkbp39, Fkbp59, fl(2)d, flfl, fliI, Fmr1, fng, Fnta, fog, for, form3, foxo, Fpps, fra, fray, frj, Frl, Frq1,
frtz, fru, fry, fs(1)h, fs(1)M3, fs(1)N, Fsn, ftz-f1, fu, Fuca, Fur1, fus, fusl, fwd, fy, fz, fz2, fz3, fz4, fzr, g, G9a, Gadd45, Gale, galectin,
Galk, Galphai, Galphao, Galphaq, gammaSnap1, Gapdh2, gbb, Gbeta13F, Gbeta76C, gce, GCS2alpha, Gdap2, Gdh, gdl, GEFmeso, gem, Gem3, Gga, Ggamma30A, gig, Gip, Girdin, gish, GLaz, GlcAT-S,
glec, Gli, GlnRS, glo, glob1, GLS, Glut4EF, Glyp, Glys, GM130, Gmap, Gnf1, Gnpat, goe, gol, Golgin97, Gp150, Gp210, Gp93, Gpdh1, gpp, Gr5a, Grasp65, grh, grk,
grn, grnd, gro, grp, Grp170, Gs1, gsb, GstD1, GstD11, GstD3, GstD9, GstE1, GstE10, GstE12, GstT3, GstT4, GstZ1, Gtpx, gudu, Gug, gukh, gus, GXIVsPLA2, Gyc76C, Gycbeta100B,
H15, H2.0, Hacd2, haf, ham, hang, Hasp, hay, Hcs, HDAC1, HDAC3, HDAC4, HDAC6, hebe, hec, heca, Hecw, Hel89B, hemo, heph, Herp, Hers, Hex-A, Hexo2, hfp,
Hgsnat, Hil, His2Av, His3.3B, His3:CG31613, His4:CG31611, HisRS, HisT, HLH4C, hlk, Hmbs, HmgD, Hmgs, HmgZ, Hml, Hmr, Hmt-1, Hn, Hnf4, homer, HP1D3csd, hpo, hppy, hpRNA:CR18854, Hr3,
Hr39, Hr4, Hrb98DE, Hrs, Hsc70-4, Hsc70-5, Hsdl2, Hsl, Hsp110, Hsp22, Hsp60A, Hsp67Bc, Hsp68, Hsp70Ba, HSPC300, hth, htk, htl, HtrA2, hts, HUWE1, hwt, hyd, Hydr1, Ice1
